AMBP (Homo sapiens): relations recorded in curated interaction databases

AMBP interacts with A2M (BioGRID/HPRD) [PMID 1697852, 7519849]; ALB (BioGRID/HPRD) [PMID 9183005]; CD79A (BioGRID) [PMID 6196366, 9183005]; COX8A (IntAct/BioGRID) [PMID 21988832]; CTDP1 (IntAct/BioGRID) [PMID 31240132]; CTSB (IntAct/BioGRID) [PMID 16364318, 26208400]; DAAM1 (IntAct/BioGRID) [PMID 21988832]; ENO1 (BioGRID) [PMID 21988832]; F2 (HPRD) [PMID 9183005]; FHL3 (IntAct/BioGRID) [PMID 25416956]; FN1 (BioGRID/HPRD) [PMID 7519849]; GRB2 (IntAct/BioGRID) [PMID 18230642, 18624398]; HDLBP (BioGRID) [PMID 36244648]; HNF1A (BIND) [PMID 14988562]; HNF4A (BIND) [PMID 14988562]; ONECUT1 (BIND) [PMID 14988562]; PIK3CA (IntAct/BioGRID) [PMID 18230642, 18624398]; PIK3R3 (IntAct/BioGRID) [PMID 18230642, 18624398]; RAF1 (BioGRID) [PMID 36244648]; STAT3 (BioGRID) [PMID 21988832]; USP15 (BioGRID) [PMID 31952546]; ZRANB1 (BioGRID) [PMID 35944360].